Organism: Homo sapiens
Source: miEAA, NPInter mature

microRNAs (3):
hsa-miR-190a-5p, hsa-miR-190b-5p, hsa-miR-379-3p

microRNA set: RP11-227D2.3
